PRDM1 (PR/SET domain 1)
Homo sapiens, ChEA3 tissue library, endocrine glands

Content: genes co-expressed with the factor in samples of this tissue

Co-expressed genes (300):
LMO3 ST3GAL5 TMEM243 TMC6 STK32A FRMD3 IKZF2 MPZL2 ST6GAL2 RXRG FAM20A SPRY1 ENTPD1 SHROOM4 RAB27A SFTA3 DUOXA1 NAB2 TENM1 SLC22A31 ATP11A AGR2 CYSLTR2 HLA-DMB SYTL1
HEY2 SNX25 KCNK5 DUSP6 HEG1 LPAR5 SLFN13 PTK2B SNX1 APLP2 PLPP3 NKX2-1 FYN TCERG1L LRP4 HPN NAV2 SLIT1 RAPGEF3 GLT1D1 PARP14 EFCAB13 PRR15 NPC2 CARNS1
B3GAT1 LRRK2 SCX ECM1 GOLGA8B PAK1 GOLGA8A FOXQ1 FUCA1 FBN3 LGALS3 STING1 SAT1 TNFSF13 CERS4 VAV3 LONRF2 ASPNAT RP11-248J23.7 DUOX1 VWA1 NIPAL3 DHRS3 MTHFR ANXA1
EPS8 GJA4 PKP4 ESYT3 DAPK2 GPCPD1 PLXNA2 PIWIL1 SEMA3F MAP3K1 ZNF486 KLHDC8A TLE3 OCLN PPP1R21 ANO1 TGFA F11R ADAMTS9 CPVL BOC CFI KIAA1217 CTSH MNMIP1
ICAM1 UACA TRAK2 EVPL EFHD2 SHE HIP1 ACVR1 TRPC5 RIPK3 AQP1 NTRK2 RNF146 IKBKE PCSK2 RHOU INHBB TRIM22 CHST2 PDE8B EPHA4 TMT1B STXBP6 UBE2QL1 ARNT2
COL8A2 ICAM5 GLCCI1 TRANK1 CLDN16 ST3GAL1 CCDC187 PODXL TMEM108 RTL4 PLXNB1 FAM107A TPT1 DRC11 SALL1 NYNRIN STIM1 PPP1R7 FLT1 PBXIP1 TSC22D1 PLEKHG1 S100A13 KRTAP5-11 DOCK9
CC2D2B RPRD2 OLFML2A PLA2G12B RAP1AP PLXNC1 WDR86 C10orf95 PASK TCIM RGL3 ALG13 PCDH1 PRR29 COL14A1 DOCK3 TRIB1 DTX4 S100A1 GALNT12 ORMDL3 AFF1 PHEX EPHB3 NT5C2
CDH3 ERFE SLC67A1 RRBP1 RP1-161N10.1 ABAT ITGB4 PPL ETV4 NELL2 ELOCP20 KRT27 GALNT7 PDIA3 FZD1 FAM110C NOD1 CYBA HDAC1 SAMD12 HOPX TRDV2 CTSS BMF SLC39A10
BNIP3P30 TMC4 SULF1 BTG2 ADGRF5 RCOR3 SNX22 MXRA8 RGS5 HEATR9 SNX5 ECRG4 FSCN2 RHOBTB2 MCTP2 BHLHE41 ARSD ZSCAN18 PTK7 CCND2 BDH2 C1orf116 MAOA PTPRM ADGRE5
SLCO1C1 NLRP1 CISH IGHV3-15 CHN2 CTXND1 HLA-DPB1 SELENOW ERBB2 CITED1 VAMP1 RBMS2 RTL5 LRIG3 LBH ZNF676 RPS6KA2 ZNF319 MUC15 ARHGEF2 SIPA1L2 TSHR FMNL3 ATP13A4 MARCKSL1
RNF144B SUSD6 ALS2CL TNIK GRB7 UNC5C FOXI2 APOL1 DYSF SLC22A17 OLR1 NPNT COL8A1 PAPLN JCAD RNF128 CBLN1 FMNL2 PRKCH DLL4 WARS1P1 FSCN1P1 NCMAP SORL1 LRATD2
PLS3 KCNC3 PDE5A HLA-DQA2 PTCHD4 CLDN7 SORCS2 HS6ST2 HGSNAT ZNF75D ACP6 SHISA2 APLNR TMED4 PARP9 LRATD1 AC255361.1 ZHX2 DUOX2 MYO1G RHPN1 RIMBP2 ITSN2 ZNF532 MSN
